Set: pain, postoperative; radius fractures; reflex sympathetic dystrophy
Species: Homo sapiens
Database: Harmonizome dataset GAD Gene-Disease Associations
Description: disease cluster belonging to disease group neurological (Genetic Association Database)
Set type: disease
Association: gene-disease associations curated from genetic association studies
Measurement: genetic association by data aggregation from genome-wide association and other genetic association studies

Genes (11):
- IL1A (interleukin 1 alpha)
- TACR1 (tachykinin receptor 1)
- TAC1 (tachykinin precursor 1)
- IL6 (interleukin 6)
- NPY (neuropeptide Y)
- ACE (angiotensin I converting enzyme)
- TGFB1 (transforming growth factor beta 1)
- ADRA1A (adrenoceptor alpha 1A)
- CALCA (calcitonin related polypeptide alpha)
- ADRB2 (adrenoceptor beta 2)
- TNF (tumor necrosis factor)
